# positive regulation of transcription from rna polymerase ii promoter involved in cellular response to chemical stimulus

Organism: Homo sapiens
Source: Harmonizome dataset GO Biological Process Annotations 2015
Set type: biological process

Any positive regulation of transcription from RNA polymerase II promoter that is involved in cellular response to chemical stimulus. (Gene Ontology, GO_1901522)

Genes (23):
- NCOA1 (nuclear receptor coactivator 1)
- NOTCH1 (notch receptor 1)
- CHD6 (chromodomain helicase DNA binding protein 6)
- BMP2 (bone morphogenetic protein 2)
- SMAD5 (SMAD family member 5)
- NFE2L2 (NFE2 like bZIP transcription factor 2)
- SMAD1 (SMAD family member 1)
- USF1 (upstream transcription factor 1)
- CARF (calcium responsive transcription factor)
- MT3 (metallothionein 3)
- DLX5 (distal-less homeobox 5)
- FOXA2 (forkhead box A2)
- RXRA (retinoid X receptor alpha)
- XBP1 (X-box binding protein 1)
- CREB3 (cAMP responsive element binding protein 3)
- ATF4 (activating transcription factor 4)
- USF2 (upstream transcription factor 2, c-fos interacting)
- VEGFA (vascular endothelial growth factor A)
- RUNX2 (RUNX family transcription factor 2)
- EP300 (EP300 lysine acetyltransferase)
- ATF6 (activating transcription factor 6)
- HIF1A (hypoxia inducible factor 1 subunit alpha)
- RXRG (retinoid X receptor gamma)

Link: http://amigo.geneontology.org/amigo/term/GO:1901522
